succinate-hydroxymethylglutarate CoA-transferase activity
Drosophila melanogaster, Gene Ontology annotations

Catalysis of the reaction: 3-hydroxy-3-methylglutarate + succinyl-CoA = (3S)-3-hydroxy-3-methylglutaryl-CoA + succinate.

Identifier: GO:0047369
Parent terms: is a CoA-transferase activity
Aspect: molecular function
Evidence codes: IBA biological aspect of ancestor; ISS sequence or structural similarity

Genes annotated directly (1):
- CG10877 (uncharacterized protein): enables, ISS; IBA
